Gene set: SNAP25
Species: Homo sapiens
Database: Harmonizome dataset Pathway Commons Protein-Protein Interactions
Description: synaptosomal-associated protein, 25kDa. Synaptic vesicle membrane docking and fusion is mediated by SNAREs (soluble N-ethylmaleimide-sensitive factor attachment protein receptors) located on the vesicle membrane (v-SNAREs) and the target membrane (t-SNAREs). The assembled v-SNARE/t-SNARE complex consists of a bundle of four helices, one of which is supplied by v-SNARE and the other three by t-SNARE. For t-SNAREs on the plasma membrane, the protein syntaxin supplies one helix and the protein encoded by this gene contributes the other two. Therefore, this gene product is a presynaptic plasma membrane protein involved in the regulation of neurotransmitter release. Two alternative transcript variants encoding different protein isoforms have been described for this gene. [provided by RefSeq, Jul 2008] (NCBI Entrez Gene Database, 6616)
Link: http://www.ncbi.nlm.nih.gov/gene/6616
Set type: interacting protein
Association: protein-protein associations from low-throughput or high-throughput protein-protein interaction data
Measurement: association by data aggregation

Genes (232):
DCTN2 CNTN1 ALDOC NDUFB10 VAMP7 THY1 PRKAR2B SLC6A3 ACTR1A GNG3 HTR3C DNM1 HTR1B ADRA2B CHRNA1 NSF STX1B VAMP2 CA4 GNAO1 ADRA1A STX3 CACNA1B SYT9 CATSPER2
LANCL1 GFAP SLC18A3 FBN2 NAPB STX1A ATP2B2 TRPV4 SLC32A1 PRRT2 ITPR2 NDUFS5 NDUFS3 MCOLN1 MCOLN2 SYT3 SYT1 GNAZ EGFR CATSPER3 ATP2B1 CLIC2 CACNG2 CACNA1E EPB41L3
CLTC YWHAG CATSPER4 STIM1 OXTR HTR3D DPYSL2 VDAC3 KCNB1 GOSR1 GNB1 CD59 UQCRC2 DRD1 SLC6A1 HTR1E SLC6A2 TRIM9 NPTN TRPV2 NDUFV1 CHRM2 CACNA1C PRKCA MCOLN3
STX12 ACTG1 VAMP3 LRRK2 PLP1 CATSPER1 CACNA2D3 GNB3 CENPF VDAC2 SEPTIN6 TRPC7 ADRA2C TRPV3 TRH GNA14 STXBP6 KIF5B GNG11 UBC TRPC3 SRCIN1 COX6B1 TRPV5 GNA11
SEPTIN7 CACNG4 PRNP TRPC5 SNAPIN ARF1 SIRPA STX5 STXBP1 ATP1A3 AVP BASP1 STX2 TRPC4AP CNGB1 TRPM3 NAPA PRKACB TRPM8 PPP1CA SYT2 HTR3B COX5A ZDHHC17 RYR2
ACTB ADRA1B CACNB2 TRPV1 HTR3A DNAJC5 SRI GNG8 ADRA2A CACNA1D ATP2B4 TUBB COX6C TRPM7 NTM P2RX1 PDYN GNG4 NEGR1 GPM6A NDUFA9 SYP PENK ITPR1 WASHC3
TPCN1 PRKACG CATSPERB GNAI3 HTT DIRAS2 APP GNB4 UQCRH UNC13B TRPC4 STX4 TRPC1 GAD1 CATSPERG PRKX TRPA1 TRPM1 PRKACA TRDN COX5B SLC25A12 NDUFB9 ITSN1 HTR1F
CYC1 COX6A1 TRPV6 CPLX1 CNGA1 GNAT2 RYR1 CNP FKBP1B ITPR3 DRD5 STX11 TRPM6 GNAI1 RAB3GAP2 CATSPERD NDUFA13 TPP1 CHRM4 ORAI1 GNB2 OPCML CACNB1 RAB3A GNAI2
HGS SCAMP1 CACNA2D2 HTR1A SLC17A7 RYR3 CACNB4 GAD2 TRPC6 VDAC1 RAC1 GRM3 ATP2B3 UQCRC1 TPCN2 VAMP8 HSPA8 PPP1CC CACNA1A HTR1D CACNB3 EIF5A GNAQ ADRB1 TRPM2
GRM2 PRKAR2A POMC NDUFS1 SLC18A2 SDCBP RIMS1
